positive regulation of lymphocyte activation
Gallus gallus, Gene Ontology annotations

Any process that activates or increases the frequency, rate or extent of lymphocyte activation.

Identifier: GO:0051251
Synonyms: up regulation of lymphocyte activation; up-regulation of lymphocyte activation; upregulation of lymphocyte activation
Parent terms: is a positive regulation of leukocyte activation; is a regulation of lymphocyte activation
Regulates: positively regulates lymphocyte activation
Child terms with annotated genes: lymphocyte costimulation (8); positive regulation of natural killer cell activation (5); positive regulation of lymphocyte differentiation (33); positive regulation of lymphocyte proliferation (44); positive regulation of T cell activation (79); positive regulation of B cell activation (33)
Aspect: biological process
Evidence codes: IEA electronic annotation

Genes annotated directly (1):
- BCL6 (BCL6 transcription repressor): involved in, IEA

Further genes annotated to more specific terms (111):
- IL2RA (interleukin 2 receptor subunit alpha)
- FGF10 (fibroblast growth factor 10)
- A0A8V0XY91
- IL18 (interleukin 18)
- IL6ST (interleukin 6 signal transducer)
- P23068
- NCKAP1L (NCK associated protein 1 like)
- A0A8V0YJ50
- ZBTB7B (zinc finger and BTB domain containing 7B)
- CD47 (CD47 molecule)
- ABL1 (ABL proto-oncogene 1, non-receptor tyrosine kinase)
- TP53BP1 (tumor protein p53 binding protein 1)
- ATP11C (ATPase phospholipid transporting 11C)
- EP300 (E1A binding protein p300)
- NFKBIZ (NFKB inhibitor zeta)
- PCASP1 (paracaspase 1)
- RARA (retinoic acid receptor alpha)
- DOCK8 (dedicator of cytokinesis 8)
- KLHL22 (kelch like family member 22)
- MHCY2B2 (major histocompatibility complex Y, class II beta 2)
- DUSP10 (dual specificity phosphatase 10)
- PAXIP1 (PAX interacting protein 1)
- BRD2 (bromodomain containing 2)
- B2M (beta-2-microglobulin)
- PRKDC (protein kinase, DNA-activated, catalytic polypeptide)
- MIF (macrophage migration inhibitory factor)
- MHCY2B7 (major histocompatibility complex Y, class II beta 7)
- IL12B (interleukin 12B)
- FADD (Fas associated via death domain)
- RASGRP1 (RAS guanyl releasing protein 1)
- AKIRIN2 (akirin 2)
- PTPN22 (protein tyrosine phosphatase non-receptor type 22)
- FBXO38 (F-box protein 38)
- TNFSF11 (tumor necrosis factor superfamily member 11)
- PRKCQ (protein kinase C theta)
- MSH2 (mutS homolog 2)
- RAG1 (recombination activating 1)
- VAV3 (vav 3 guanine nucleotide exchange factor)
- A0A3Q2TUG5
- EPHB2 (EPH receptor B2)
- PMS2 (PMS1 homolog 2, mismatch repair system component)
- LOC107050724 (proto-oncogene vav-like)
- ZMIZ1 (zinc finger MIZ-type containing 1)
- PCID2 (PCI domain containing 2)
- TNIP2 (TNFAIP3 interacting protein 2)
- CD3E (CD3 epsilon subunit of T-cell receptor complex)
- PIK3R6 (phosphoinositide-3-kinase regulatory subunit 6)
- IGFBP2 (insulin like growth factor binding protein 2)
- LCK (LCK proto-oncogene, Src family tyrosine kinase)
- BCL2 (BCL2 apoptosis regulator)
- LOC101748987 (FCH domain only protein 1-like)
- CD74 (CD74 molecule)
- IL15 (interleukin 15)
- ANXA1 (annexin A1)
- PTPRC (protein tyrosine phosphatase, receptor type C)
- DMA (major histocompatibility complex B, class II alpha chain DMA)
- TRAF6 (TNF receptor associated factor 6)
- BLB2 (Major histocompatibility complex class II beta chain BLB2, (similar to HLA class II, D beta chain))
- THY1 (Thy-1 cell surface antigen)
- HHLA2 (HHLA2 member of B7 family)
- AMBRA1 (autophagy and beclin 1 regulator 1)
- SHLD3 (shieldin complex subunit 3)
- TYK2 (tyrosine kinase 2)
- IHH (indian hedgehog)
- HMCES (5-hydroxymethylcytosine binding, ES cell specific)
- IGF1 (insulin like growth factor 1)
- CD38 (CD38 molecule)
- SHLD2 (shieldin complex subunit 2)
- CD28 (CD28 molecule)
- RASAL3 (RAS protein activator like 3)
- INPP5D (inositol polyphosphate-5-phosphatase D)
- SOX12 (SRY-box 12)
- CARD11 (caspase recruitment domain family member 11)
- GLI3 (GLI family zinc finger 3)
- DMB2 (major histocompatibility complex B, class II beta chain DMB2)
- MHCY2B1 (major histocompatibility complex Y, class II beta 1)
- RIF1 (replication timing regulatory factor 1)
- CLCF1 (cardiotrophin-like cytokine factor 1)
- RUNX3 (runt related transcription factor 3)
- CD5 (CD5 molecule)
- ICOS (inducible T cell costimulator)
- HSPD1 (heat shock protein family D (Hsp60) member 1)
- YWHAG (tyrosine 3-monooxygenase/tryptophan 5-monooxygenase activation protein gamma)
- SH3KBP1 (SH3 domain containing kinase binding protein 1)
- BLB1 (major histocompatibility complex Y, class II beta BLB1)
- A0A8V0X9R3
- IL12A (interleukin 12A)
- ZNF335 (zinc finger protein 335)
- CD276 (CD276 molecule)
- GATA3 (GATA binding protein 3)
- TFRC (transferrin receptor)
- PCK1 (phosphoenolpyruvate carboxykinase 1)
- NCK1 (NCK adaptor protein 1)
- RHOH (ras homolog family member H)
- SHH (sonic hedgehog)
- HSPH1 (heat shock protein family H (Hsp110) member 1)
- OPA1 (OPA1, mitochondrial dynamin like GTPase)
- CD81 (CD81 molecule)
- SASH3 (SAM and SH3 domain containing 3)
- A0A8V0XN35
- P01875
- MSH6 (mutS homolog 6)
- NFATC2 (nuclear factor of activated T-cells 2)
- DMB1 (major histocompatibility complex B, class II beta chain DMB1)
- A0A8V0YNK0
- JAK2 (Janus kinase 2)
- CAV1 (caveolin 1)
- GAS6 (growth arrest specific 6)
- PPP1R36 (protein phosphatase 1 regulatory subunit 36)
- PRKCZ (protein kinase C zeta)
- IGF2 (insulin like growth factor 2)
